Relations of Homo sapiens REPS1 in MSigDB transcription factor motif sets, through Pathway Commons

REPS1 has its expression controlled by GCM1; JUN; MYB; REPIN1; SP1.